Organism: Homo sapiens
Source: Harmonizome dataset GO Cellular Component Annotations 2015
Set type: cellular component

Genes (1):
DAB2IP

Gene list: climbing fiber
The axon of inferior olive neuron that projects to the cerebellar cortex, largely via the inferior cerebellar peduncle. They range in diameter from 1-3 um and are myelinated until they enter the granule cell layer. They give off collaterals to the deep cerebellar nuclei. They synapse extensively with the dendrites of Purkinje cells in the molecular layer, where each fiber branches repeatedly to climb along the Purkinje cell dendritic tree. Each Purkinje cell is innervated by only a single climbing fiber. (Gene Ontology, GO_0044301)
Link: http://amigo.geneontology.org/amigo/term/GO:0044301
